# hsa-miR-374b-3p

Organism: Homo sapiens
Source: ENCORI (starBase), predicted sites supported by Argonaute CLIP-seq

Targets (376):
ABHD3, ABI2, ABL2, AC012213.5, AC087721.2, ACSL3, ACVR2A, ADD3, AL135905.2, AL139353.1, ALCAM, ANXA11, AR, ARAP2, AREL1, ARHGAP5, ARPC5, ARPP19, ASAH2, ASAH2B, ASH1L, ASXL2, ATAD5, ATP5MC3, ATRX,
BBX, BCAP29, BKGD, BLTP3A, BMI1, BMP2K, BRWD1, BTBD7, BUB3, BX470111.1, C1orf21, C1orf52, C3orf38, CAB39, CAMSAP2, CAPZA2, CAST, CCDC32, CCDC50, CCDC88A, CCNJ, CDC27, CDC50A, CDC73, CDK17,
CELF2, CENPK, CEP78, CFAP45, CHAMP1, CHUK, CITED2, CLCN5, CLEC2D, CLINT1, CMC4, CMPK1, CNKSR2, CNN3, COX6B1, CPEB2, CPNE3, CREB5, CREBRF, CTDSPL, CTPS2, CTSS, CTTNBP2, CYSTM1, DCN,
DCP2, DCTN4, DCUN1D4, DESI1, DIAPH1, DIS3, DNM1L, DNM3, DOCK5, DPY19L1, DSEL, DUS4L-BCAP29, DYNC1LI2, DYRK1A, ECHDC1, EIF4A2, EMC4, ENAH, ENTPD5, ENTPD7, ERI1, EXOC8, FAM13B, FAM169A, FAM199X,
FAM81A, FBXL3, FBXW11, FBXW2, FBXW7, FEM1B, FGFR1, FHIP2A, FLOT2, FLRT2, FMR1, FRS2, FSTL1, FYN, GABARAPL1, GABRA2, GABRB2, GAN, GART, GAS2L3, GATA2, GINS1, GLE1, GNL3, GOLT1B,
GPATCH2L, GPR180, GRAMD2A, GRIP1, GSR, HACE1, HBS1L, HEATR5A, HECTD1, HELLS, HELZ, HIPK1, HIPK3, HLTF, HNRNPD, HNRNPU, HOXB8, IGHMBP2, IKBKB, IKZF2, IKZF5, IL24, IL6ST, IPO7, IPO9,
IREB2, IST1, ITGB1, ITGB8, JAZF1, KANK1, KATNAL1, KBTBD6, KDSR, KIF21A, KLF3, LAMP1, LGALS8, LIMS1, LRPAP1, LRPPRC, LRRC1, LRRC8D, MAP1B, MAP4K4, MARCKSL1, MARK3, MATN3, MBNL2, METAP2,
MEX3C, MGAT4A, MIER3, MKLN1, MMGT1, MMP16, MOB4, MOSMO, MOV10, MRPL42, MRPS30, MSL2, MSX2, MTAP, MYEF2, NAA15, NAPG, NDST1, NETO2, NEXMIF, NFAT5, NFE2L1, NHSL1, NIPAL3, NIPSNAP3A,
NOX4, NR1D2, NR2F2, NRAS, NRIP1, NUAK1, NUDCD1, NUSAP1, ODF2L, OPA1, OSBPL1A, PAM, PAX9, PCDHA1, PCDHA10, PCDHA11, PCDHA12, PCDHA13, PCDHA2, PCDHA3, PCDHA4, PCDHA5, PCDHA6, PCDHA7, PCDHA8,
PCDHA9, PCDHAC1, PCDHAC2, PDCD4, PELI1, PHF3, PHLDB2, PI15, PLAG1, PLPPR4, PNRC2, POGZ, PPM1D, PPP1R12A, PRDM4, PREX2, PRKCB, PRMT6, PROX1, PTAR1, PTP4A1, PTPRE, PURA, PXYLP1, QKI,
RAB14, RAB21, RAF1, RAP1B, RARRES1, RBFOX2, RCHY1, RCN1, REV3L, RFK, RGCC, RLIM, RMP64, RNF13, RNF138, RP2, RSF1, RSL24D1, RUNX1T1, RUSC1, SALL1, SCD, SCD5, SEC24C, SECISBP2,
SEPTIN7, SERBP1, SERP1, SGPP1, SH3BGRL2, SIPA1L1, SKIL, SLC20A1, SLC20A2, SLC25A32, SLC26A2, SLC44A1, SLC5A3, SLIT2, SMAD4, SMAD7, SMARCAD1, SMURF2, SNRPD1, SNTB2, SNX10, SNX24, SP1, SPAG1, SPARC,
SPRED1, SPRTN, SREK1, SRPRA, SRRM2, SRRT, SRSF1, ST6GALNAC3, STARD13, STK33, STOX2, STRN, STRN3, STX3, STXBP4, SVIP, SYNM, TACC1, TAOK1, TBL1XR1, TCAF1, TCP1, TENT2, TENT4B, TENT5A,
TET2, TFPI, TFRC, THAP6, TLK1, TMCC1, TMED5, TMEM100, TMEM167A, TMEM178B, TMEM185B, TMEM33, TMOD2, TMOD3, TNRC6B, TP53BP1, TRAF3, TRAK1, TSG101, TSPYL2, UBE2D1, UBE2Q1, UBE4B, UBR3, UHMK1,
UQCC6, UQCRB, USP31, USP46, USP53, VCF1, VCL, VDAC3, VEGFA, VIRMA, VMP1, VPS13A, VPS33B, VSNL1, WASHC4, WBP11, WBP4, WDR41, YY1, ZBTB38, ZBTB39, ZC3H14, ZNF280D, ZNF362, ZNF451,
ZNF738
